Organism: Xenopus tropicalis
Source: Gene Ontology annotations
Aspect: molecular function
Evidence codes: IBA biological aspect of ancestor

Genes annotated directly (1):
- ggt5 (gamma-glutamyltransferase 5): enables, IBA

GO term: leukotriene-C(4) hydrolase activity
Catalysis of the reaction leukotriene C(4) + H2O= leukotriene D(4) + L-glutamate.
Identifier: GO:0002951
Parent terms: is a omega peptidase activity
